Organism: Rattus norvegicus
Source: Gene Ontology annotations
Aspect: biological process
Evidence codes: ISO sequence orthology

Genes annotated directly: acts upstream of or within, ISO (4):
- Epg5 (ectopic P-granules 5 autophagy tethering factor)
- Gnat2 (G protein subunit alpha transducin 2)
- Vhl (von Hippel-Lindau tumor suppressor)
- Elp6 (elongator acetyltransferase complex subunit 6)

GO term: homeostasis of number of retina cells
Any biological process involved in the maintenance of the steady-state number of cells within a population of cells in the retina.
Identifier: GO:0048877
Parent terms: is a retina homeostasis; is a homeostasis of number of cells within a tissue
